Organism: Xenopus laevis
Source: Alliance of Genome Resources disease annotations
Evidence codes: IEA electronic annotation

Associated genes (2):
- akt1.L (AKT serine/threonine kinase 1 L homeolog): implicated via orthology, IEA based on AKT1 (Hsa)
- akt1.S (AKT serine/threonine kinase 1 S homeolog): implicated via orthology, IEA based on AKT1 (Hsa)

Disease: Proteus syndrome
A syndrome characterized by highly variable, progressive features including asymmetric and disproportionate overgrowth of body parts, connective tissue nevi, epidermal nevi, dysregulated adipose tissue, vascular malformations, dysmorphic facies with seizures or intellectual disability, and tumors that has material basis in mosaicism for a somatic activating mutation in the AKT1 gene on chromosome 14q32.3. There is significant risk of deep vein thrombosis.
Identifier: DOID:13482
Synonyms: Elephant Man Disease; partial gigantism of hands and feet, nevi, hemihypertrophy, and macrocephaly; Proteus like syndrome
Parent terms: is a bone development disease; is a syndrome; is a Congenital Limb Deformities; is a Multiple Abnormalities
